ventral sensory complex primordium
Drosophila melanogaster, Alliance of Genome Resources curated wild-type expression

A(n) primordium that develops into some embryonic ventral sensory organ precursor cluster group. It develops from some ventral sensory complex anlage and some ventral epidermis primordium.

Identifier: FBbt:00005552
Parent terms: is a developing embryonic structure; is a sensory nervous system primordium; is a ventral ectoderm derivative; part of late extended germ band embryo; part of dorsal closure embryo

Genes expressed here (179):
- aay: (embryonic stage 13, RNA in situ); (embryonic stage 14, RNA in situ); 2 more
- Act5C: (embryonic stage 14, RNA in situ); (embryonic stage 15, RNA in situ); 2 more
- Agps: (embryonic stage 13, RNA in situ); (embryonic stage 15, RNA in situ); 2 more
- Ama: (embryonic stage 16, RNA in situ); (embryonic stage 15, RNA in situ); 2 more
- AMPdeam: (embryonic stage 16, RNA in situ); (embryonic stage 14, RNA in situ); 2 more
- AnxB10: (embryonic stage 16, RNA in situ); (embryonic stage 15, RNA in situ); 2 more
- Aplip1: (embryonic stage 15, RNA in situ); (embryonic stage 16, RNA in situ); 2 more
- ase: (embryonic stage 15, RNA in situ); (embryonic stage 13, RNA in situ); 2 more
- Atat: (embryonic stage 16, RNA in situ); (embryonic stage 14, RNA in situ); 2 more
- B-H1: (embryonic stage 13, RNA in situ); (embryonic stage 16, RNA in situ); 2 more
- bero: (embryonic stage 16, RNA in situ); (embryonic stage 13, RNA in situ); 2 more
- Bug22: (embryonic stage 15, RNA in situ); (embryonic stage 14, RNA in situ); 2 more
- Cam: (embryonic stage 13, RNA in situ); (embryonic stage 16, RNA in situ); 2 more
- CAP: (embryonic stage 15, RNA in situ); (embryonic stage 14, RNA in situ); 2 more
- cato: (embryonic stage 13, RNA in situ); (embryonic stage 16, RNA in situ); 2 more
- CenG1A: (embryonic stage 14, RNA in situ); (embryonic stage 16, RNA in situ); 2 more
- CG10064: (embryonic stage 15, RNA in situ); (embryonic stage 14, RNA in situ); 2 more
- CG10132 (uncharacterized protein): (embryonic stage 15, RNA in situ); (embryonic stage 14, RNA in situ); 2 more
- CG10561: (embryonic stage 16, RNA in situ); (embryonic stage 15, RNA in situ); 2 more
- CG10953: (embryonic stage 14, RNA in situ); (embryonic stage 15, RNA in situ); 2 more
- CG10958: (embryonic stage 14, RNA in situ); (embryonic stage 16, RNA in situ); 2 more
- CG11417: (embryonic stage 16, RNA in situ); (embryonic stage 13, RNA in situ); 2 more
- CG11426: (embryonic stage 14, RNA in situ); (embryonic stage 16, RNA in situ); 2 more
- CG12869: (embryonic stage 15, RNA in situ); (embryonic stage 14, RNA in situ); 2 more
- CG12911: (embryonic stage 15, RNA in situ); (embryonic stage 13, RNA in situ); 2 more
- CG13203 (uncharacterized protein): (embryonic stage 13, RNA in situ); (embryonic stage 14, RNA in situ); 2 more
- CG13305: (embryonic stage 15, RNA in situ); (embryonic stage 14, RNA in situ); 2 more
- CG13532: (embryonic stage 14, RNA in situ); (embryonic stage 13, RNA in situ); 2 more
- CG13627: (embryonic stage 15, RNA in situ); (embryonic stage 13, RNA in situ); 2 more
- CG13928: (embryonic stage 13, RNA in situ); (embryonic stage 14, RNA in situ); 2 more
- CG14042: (embryonic stage 13, RNA in situ); (embryonic stage 14, RNA in situ); 2 more
- CG14253: (embryonic stage 13, RNA in situ); (embryonic stage 14, RNA in situ); 2 more
- CG14762: (embryonic stage 14, RNA in situ); (embryonic stage 16, RNA in situ); 2 more
- CG14883: (embryonic stage 16, RNA in situ); (embryonic stage 13, RNA in situ); 2 more
- CG14968: (embryonic stage 14, RNA in situ); (embryonic stage 13, RNA in situ); 2 more
- CG15097: (embryonic stage 15, RNA in situ); (embryonic stage 16, RNA in situ); 2 more
- CG16789: (embryonic stage 14, RNA in situ); (embryonic stage 13, RNA in situ); 2 more
- CG16984: (embryonic stage 15, RNA in situ); (embryonic stage 13, RNA in situ); 2 more
- CG17124: (embryonic stage 14, RNA in situ); (embryonic stage 16, RNA in situ); 2 more
- CG17724: (embryonic stage 16, RNA in situ); (embryonic stage 14, RNA in situ); 2 more
- CG18675 (uncharacterized protein): (embryonic stage 16, RNA in situ); (embryonic stage 14, RNA in situ); 2 more
- CG2150: (embryonic stage 14, RNA in situ); (embryonic stage 16, RNA in situ); 2 more
- CG30116: (embryonic stage 15, RNA in situ); (embryonic stage 16, RNA in situ); 2 more
- CG3085: (embryonic stage 13, RNA in situ); (embryonic stage 15, RNA in situ); 2 more
- CG31036: (embryonic stage 13, RNA in situ); (embryonic stage 14, RNA in situ); 2 more
- CG31872: (embryonic stage 14, RNA in situ); (embryonic stage 15, RNA in situ); 2 more
- CG32006: (embryonic stage 15, RNA in situ); (embryonic stage 16, RNA in situ); 2 more
- CG3355: (embryonic stage 13, RNA in situ); (embryonic stage 16, RNA in situ); 2 more
- CG4133: (embryonic stage 16, RNA in situ); (embryonic stage 13, RNA in situ); 2 more
- CG42724 (uncharacterized protein): (embryonic stage 14, RNA in situ); (embryonic stage 13, RNA in situ); 2 more
- CG43693: (embryonic stage 16, RNA in situ); (embryonic stage 13, RNA in situ); 2 more
- CG45075: (embryonic stage 16, RNA in situ); (embryonic stage 14, RNA in situ); 2 more
- CG45105: (embryonic stage 16, RNA in situ); (embryonic stage 14, RNA in situ); 2 more
- CG4576: (embryonic stage 13, RNA in situ); (embryonic stage 15, RNA in situ); 2 more
- CG4829: (embryonic stage 13, RNA in situ); (embryonic stage 16, RNA in situ); 2 more
- CG5196: (embryonic stage 13, RNA in situ); (embryonic stage 16, RNA in situ); 2 more
- CG5359: (embryonic stage 16, RNA in situ); (embryonic stage 15, RNA in situ); 2 more
- CG5435: (embryonic stage 14, RNA in situ); (embryonic stage 16, RNA in situ); 2 more
- CG5446: (embryonic stage 13, RNA in situ); (embryonic stage 15, RNA in situ); 2 more
- CG5961: (embryonic stage 14, RNA in situ); (embryonic stage 15, RNA in situ); 2 more
- CG6126: (embryonic stage 16, RNA in situ); (embryonic stage 14, RNA in situ); 2 more
- CG6565: (embryonic stage 13, RNA in situ); (embryonic stage 16, RNA in situ); 2 more
- CG6569: (embryonic stage 14, RNA in situ); (embryonic stage 15, RNA in situ); 2 more
- CG6980: (embryonic stage 16, RNA in situ); (embryonic stage 14, RNA in situ); 2 more
- CG7264 (uncharacterized protein): (embryonic stage 14, RNA in situ); (embryonic stage 16, RNA in situ); 2 more
- CG7702: (embryonic stage 16, RNA in situ); (embryonic stage 14, RNA in situ); 2 more
- CG9135: (embryonic stage 14, RNA in situ); (embryonic stage 16, RNA in situ); 2 more
- chinmo: (embryonic stage 15, RNA in situ); (embryonic stage 14, RNA in situ); 2 more
- chn: (embryonic stage 13, RNA in situ); (embryonic stage 16, RNA in situ); 2 more
- Cht2: (embryonic stage 15, RNA in situ); (embryonic stage 16, RNA in situ); 2 more
- comt: (embryonic stage 14, RNA in situ); (embryonic stage 15, RNA in situ); 2 more
- Cp110: (embryonic stage 14, RNA in situ); (embryonic stage 16, RNA in situ); 2 more
- Cph: (embryonic stage 15, RNA in situ); (embryonic stage 16, RNA in situ); 2 more
- Cpr62Bb (Cuticular protein 62Bb): (embryonic stage 14, RNA in situ); (embryonic stage 16, RNA in situ); 2 more
- CRMP: (embryonic stage 15, RNA in situ); (embryonic stage 16, RNA in situ); 2 more
- ct: (embryonic stage 14, RNA in situ); (embryonic stage 13, RNA in situ); 2 more
- CycA: (embryonic stage 15, RNA in situ); (embryonic stage 14, RNA in situ); 2 more
- dap: (embryonic stage 14, RNA in situ); (embryonic stage 16, RNA in situ); 2 more
- DAT: (embryonic stage 15, RNA in situ); (embryonic stage 14, RNA in situ); 2 more
- dco: (embryonic stage 14, RNA in situ); (embryonic stage 15, RNA in situ); 2 more
- DCX-EMAP: (embryonic stage 15, RNA in situ); (embryonic stage 13, RNA in situ); 2 more
- Dgk: (embryonic stage 16, RNA in situ); (embryonic stage 15, RNA in situ); 2 more
- Dnaaf5 (Dynein axonemal assembly factor 5): (embryonic stage 16, RNA in situ); (embryonic stage 13, RNA in situ); 2 more
- Dnaaf6: (embryonic stage 13, RNA in situ); (embryonic stage 16, RNA in situ); 2 more
- dnd (dead end): (embryonic stage 16, RNA in situ); (embryonic stage 14, RNA in situ); 2 more
- dpr13: (embryonic stage 14, RNA in situ); (embryonic stage 13, RNA in situ); 2 more
- Dr: (embryonic stage 15, RNA in situ); (embryonic stage 16, RNA in situ); 2 more
- E(spl)mbeta-HLH: (embryonic stage 13, RNA in situ); (embryonic stage 16, RNA in situ); 2 more
- Efhc1.2: (embryonic stage 15, RNA in situ); (embryonic stage 16, RNA in situ); 2 more
- eya: (embryonic stage 15, RNA in situ); (embryonic stage 13, RNA in situ); 2 more
- Flo1: (embryonic stage 16, RNA in situ); (embryonic stage 13, RNA in situ); 2 more
- Gapdh1: (embryonic stage 14, RNA in situ); (embryonic stage 16, RNA in situ); 2 more
- Gbeta13F: (embryonic stage 13, RNA in situ); (embryonic stage 15, RNA in situ); 2 more
- Gcat: (embryonic stage 15, RNA in situ); (embryonic stage 16, RNA in situ); 2 more
- Gdi: (embryonic stage 15, RNA in situ); (embryonic stage 13, RNA in situ); 2 more
- Gld: (embryonic stage 16, RNA in situ); (embryonic stage 15, RNA in situ); 2 more
- GstD1: (embryonic stage 16, RNA in situ); (embryonic stage 13, RNA in situ); 2 more
- Hs3st-A: (embryonic stage 15, RNA in situ); (embryonic stage 13, RNA in situ); 2 more
- Hsp67Bc (Heat shock gene 67Bc): (embryonic stage 15, RNA in situ); (embryonic stage 13, RNA in situ); 2 more
- Hsp83 (Heat shock protein 83): (embryonic stage 14, RNA in situ); (embryonic stage 13, RNA in situ); 2 more
- IFT46: (embryonic stage 15, RNA in situ); (embryonic stage 13, RNA in situ); 2 more
- igl (igloo): (embryonic stage 14, RNA in situ); (embryonic stage 13, RNA in situ); 2 more
- insc: (embryonic stage 15, RNA in situ); (embryonic stage 16, RNA in situ); 2 more
- janA (janus A): (embryonic stage 16, RNA in situ); (embryonic stage 14, RNA in situ); 2 more
- Kank: (embryonic stage 16, RNA in situ); (embryonic stage 13, RNA in situ); 2 more
- Klp61F: (embryonic stage 16, RNA in situ); (embryonic stage 13, RNA in situ); 2 more
- Klp68D (Kinesin-like protein at 68D): (embryonic stage 16, RNA in situ); (embryonic stage 13, RNA in situ); 2 more
- kn: (embryonic stage 14, RNA in situ); (embryonic stage 16, RNA in situ); 2 more
- Kr: (embryonic stage 14, RNA in situ); (embryonic stage 16, RNA in situ); 2 more
- Kr-h1: (embryonic stage 14, RNA in situ); (embryonic stage 15, RNA in situ); 2 more
- ktub: (embryonic stage 15, RNA in situ); (embryonic stage 14, RNA in situ); 2 more
- l(3)neo38: (embryonic stage 15, RNA in situ); (embryonic stage 16, RNA in situ); 2 more
- lbm: (embryonic stage 14, RNA in situ); (embryonic stage 15, RNA in situ); 2 more
- lola: (embryonic stage 13, RNA in situ); (embryonic stage 15, RNA in situ); 2 more
- lov: (embryonic stage 16, RNA in situ); (embryonic stage 15, RNA in situ); 2 more
- Mes2: (embryonic stage 16, RNA in situ); (embryonic stage 13, RNA in situ); 2 more
- mira: (embryonic stage 15, RNA in situ); (embryonic stage 14, RNA in situ); 2 more
- mspo: (embryonic stage 15, RNA in situ); (embryonic stage 14, RNA in situ); 2 more
- Naam: (embryonic stage 15, RNA in situ); (embryonic stage 16, RNA in situ); 2 more
- Nepl15: (embryonic stage 15, RNA in situ); (embryonic stage 14, RNA in situ); 2 more
- nerfin-1: (embryonic stage 15, RNA in situ); (embryonic stage 16, RNA in situ); 2 more
- neur: (embryonic stage 14, RNA in situ); (embryonic stage 16, RNA in situ); 2 more
- nompA: (embryonic stage 15, RNA in situ); (embryonic stage 14, RNA in situ); 2 more
- nudC: (embryonic stage 16, RNA in situ); (embryonic stage 15, RNA in situ); 2 more
- nvy: (embryonic stage 15, RNA in situ); (embryonic stage 16, RNA in situ); 2 more
- oaf: (embryonic stage 13, RNA in situ); (embryonic stage 16, RNA in situ); 2 more
- Octbeta1R: (embryonic stage 13, RNA in situ); (embryonic stage 16, RNA in situ); 2 more
- OdsH: (embryonic stage 15, RNA in situ); (embryonic stage 16, RNA in situ); 2 more
- onecut (onecut): (embryonic stage 16, RNA in situ); (embryonic stage 14, RNA in situ); 2 more
- otp: (embryonic stage 15, RNA in situ); (embryonic stage 16, RNA in situ); 2 more
- pav: (embryonic stage 14, RNA in situ); (embryonic stage 16, RNA in situ); 2 more
- pdm2: (embryonic stage 14, RNA in situ); (embryonic stage 15, RNA in situ); 2 more
- pont: (embryonic stage 16, RNA in situ); (embryonic stage 14, RNA in situ); 2 more
- Poxn: (embryonic stage 14, RNA in situ); (embryonic stage 16, RNA in situ); 2 more
- ppk: (embryonic stage 15, RNA in situ); (embryonic stage 16, RNA in situ); 2 more
- pros: (embryonic stage 14, RNA in situ); (embryonic stage 15, RNA in situ); 2 more
- Ptpmeg: (embryonic stage 13, RNA in situ); (embryonic stage 16, RNA in situ); 2 more
- qtc (quick-to-court): (embryonic stage 15, RNA in situ); (embryonic stage 13, RNA in situ); 2 more
- Rab2: (embryonic stage 15, RNA in situ); (embryonic stage 14, RNA in situ); 2 more
- Rab3: (embryonic stage 13, RNA in situ); (embryonic stage 16, RNA in situ); 2 more
- rau (rau): (embryonic stage 16, RNA in situ); (embryonic stage 14, RNA in situ); 2 more
- rdo (reduced ocelli): (embryonic stage 16, RNA in situ); (embryonic stage 14, RNA in situ); 2 more
- repo: (embryonic stage 13, RNA in situ); (embryonic stage 16, RNA in situ); 2 more
- rept: (embryonic stage 14, RNA in situ); (embryonic stage 15, RNA in situ); 2 more
- Rfx: (embryonic stage 13, RNA in situ); (embryonic stage 14, RNA in situ); 2 more
- Rop: (embryonic stage 14, RNA in situ); (embryonic stage 15, RNA in situ); 2 more
- ru (roughoid): (embryonic stage 14, RNA in situ); (embryonic stage 16, RNA in situ); 2 more
- run: (embryonic stage 13, RNA in situ); (embryonic stage 14, RNA in situ); 2 more
- Scp2: (embryonic stage 15, RNA in situ); (embryonic stage 16, RNA in situ); 2 more
- scrt: (embryonic stage 14, RNA in situ); (embryonic stage 13, RNA in situ); 2 more
- sens: (embryonic stage 16, RNA in situ); (embryonic stage 13, RNA in situ); 2 more
- sick: (embryonic stage 15, RNA in situ); (embryonic stage 13, RNA in situ); 2 more
- siz: (embryonic stage 15, RNA in situ); (embryonic stage 13, RNA in situ); 2 more
- slow: (embryonic stage 13, RNA in situ); (embryonic stage 16, RNA in situ); 2 more
- sna: (embryonic stage 14, RNA in situ); (embryonic stage 16, RNA in situ); 2 more
- sosie: (embryonic stage 13, RNA in situ); (embryonic stage 14, RNA in situ); 2 more
- Sox15: (embryonic stage 15, RNA in situ); (embryonic stage 13, RNA in situ); 2 more
- SP555 (SP555): (embryonic stage 14, RNA in situ); (embryonic stage 16, RNA in situ); 2 more
- spi: (embryonic stage 15, RNA in situ); (embryonic stage 14, RNA in situ); 2 more
- Su(H): (embryonic stage 16, RNA in situ); (embryonic stage 15, RNA in situ); 2 more
- Sulf1: (embryonic stage 13, RNA in situ); (embryonic stage 14, RNA in situ); 2 more
- sv: (embryonic stage 15, RNA in situ); (embryonic stage 16, RNA in situ); 2 more
- Syt4: (embryonic stage 14, RNA in situ); (embryonic stage 16, RNA in situ); 2 more
- Tektin-A: (embryonic stage 15, RNA in situ); (embryonic stage 14, RNA in situ); 2 more
- Tektin-C: (embryonic stage 15, RNA in situ); (embryonic stage 16, RNA in situ); 2 more
- tipE: (embryonic stage 14, RNA in situ); (embryonic stage 15, RNA in situ); 2 more
- tmod: (embryonic stage 16, RNA in situ); (embryonic stage 15, RNA in situ); 2 more
- TP53INP: (embryonic stage 13, RNA in situ); (embryonic stage 14, RNA in situ); 2 more
- Trim9: (embryonic stage 16, RNA in situ); (embryonic stage 13, RNA in situ); 2 more
- Tsf2: (embryonic stage 15, RNA in situ); (embryonic stage 16, RNA in situ); 2 more
- Tsp42Ef: (embryonic stage 15, RNA in situ); (embryonic stage 14, RNA in situ); 2 more
- TTLL5 (Tubulin tyrosine ligase-like 5): (embryonic stage 16, RNA in situ); (embryonic stage 14, RNA in situ); 2 more
- TwdlE: (embryonic stage 15, RNA in situ); (embryonic stage 13, RNA in situ); 2 more
- Ude: (embryonic stage 15, RNA in situ); (embryonic stage 16, RNA in situ); 2 more
- Vajk4: (embryonic stage 13, RNA in situ); (embryonic stage 16, RNA in situ); 2 more
- wor: (embryonic stage 15, RNA in situ); (embryonic stage 14, RNA in situ); 2 more
- wrapper: (embryonic stage 13, RNA in situ); (embryonic stage 16, RNA in situ); 2 more
- zld: (embryonic stage 15, RNA in situ); (embryonic stage 16, RNA in situ); 2 more
- Zn72D: (embryonic stage 15, RNA in situ); (embryonic stage 13, RNA in situ); 2 more
